Organism: Mus musculus
Source: miEAA, miRTarBase mature

microRNAs (1):
mmu-let-7b-5p

microRNA set: Pigw
